# GMP binding

Organism: Homo sapiens
Source: Gene Ontology annotations
Aspect: molecular function
Evidence codes: IEA electronic annotation; IMP mutant phenotype; ISS sequence or structural similarity

Binding to GMP, guanosine monophosphate.

Genes annotated directly (3):
- KRAS (KRas proto-oncogene, GTPase): enables, IEA
- MPPED2 (metallophosphoesterase domain containing 2): enables, ISS; IEA
- RAB26 (RAB26, member RAS oncogene family): enables, IMP PMID:23105096

Identifier: GO:0019002
Parent terms: is a guanyl ribonucleotide binding; is a anion binding
